Organism: Homo sapiens
Source: Gene Ontology annotations
Aspect: biological process
Evidence codes: IBA biological aspect of ancestor; IDA direct assay; IMP mutant phenotype; TAS traceable author statement

Genes annotated directly (8):
- ATG10 (autophagy related 10): involved in, IMP PMID:17256008
- DDIT3 (DNA damage inducible transcript 3): involved in, IBA
- EIF2AK3 (eukaryotic translation initiation factor 2 alpha kinase 3): involved in, IDA PMID:10677345; IDA PMID:11907036
- GSK3B (glycogen synthase kinase 3 beta): acts upstream of or within, IDA PMID:14744935
- SELENOS (selenoprotein S): involved in, IDA PMID:16574427; IMP PMID:17210132
- TMCO1 (transmembrane and coiled-coil domains 1): involved in, IDA PMID:27212239
- TP53 (tumor protein p53): acts upstream of or within, IDA PMID:14744935
- WFS1 (wolframin ER transmembrane glycoprotein): involved in, IDA PMID:16989814; TAS PMID:17947299

GO term: ER overload response
The series of molecular signals initiated by the accumulation of normal or misfolded proteins in the endoplasmic reticulum and leading to activation of transcription by NF-kappaB.
Identifier: GO:0006983
Synonyms: endoplasmic reticulum overload response; EOR; ER-overload response
Parent terms: is a ER-nucleus signaling pathway; is a response to endoplasmic reticulum stress; is a cellular response to biotic stimulus
